Organism: Rattus norvegicus
Source: miEAA, KEGG mature

microRNAs (3):
rno-miR-338-3p rno-miR-181c-5p rno-miR-101b-3p

microRNA set: Oxidative phosphorylation
